Organism: Escherichia coli K-12
Source: Gene Ontology annotations
Aspect: cellular component
Evidence codes: IEA electronic annotation

Genes annotated directly (1):
- putA (fused DNA-binding transcriptional repressor/proline dehydrogenase/1-pyrroline-5-carboxylate dehydrogenase PutA): located in, IEA

Further genes annotated to more specific terms (21):
- cfa (cyclopropane fatty acyl phospholipid synthase)
- crr (Enzyme IIA(Glc))
- dld (quinone-dependent D-lactate dehydrogenase)
- dnaA (chromosomal replication initiator protein DnaA)
- era (30S ribosomal subunit maturation GTPase Era)
- fadD (long-chain-fatty-acid--CoA ligase)
- ftsA (cell division protein FtsA)
- ftsY (signal recognition particle receptor)
- hemG (protoporphyrinogen oxidase)
- hflD (lysogenization regulator)
- lapB (lipopolysaccharide assembly protein B)
- lgt (phosphatidylglycerol--prolipoprotein diacylglyceryl transferase)
- lpxB (lipid A disaccharide synthase)
- minD (Z-ring positioning protein MinD)
- mqo (malate:quinone oxidoreductase)
- pspA (phage shock protein A)
- rne (ribonuclease E)
- secA (protein translocation ATPase)
- syd (SecY-interacting protein)
- trkA (NAD-binding component of Trk potassium transporters)
- ubiG (bifunctional 3-demethylubiquinone-8 3-O-methyltransferase and 2-octaprenyl-6-hydroxyphenol methylase)

GO term: cytoplasmic side of membrane
The leaflet of a membrane that faces the cytoplasm, including any protein embedded in, attached to, or peripherally associated with it.
Identifier: GO:0098562
Parent terms: is a side of membrane
Child terms with annotated genes: cytoplasmic side of plasma membrane (22)
